Organism: Homo sapiens
Source: miEAA, miRBase Seed family mature

microRNAs (1):
- hsa-miR-4746-3p

microRNA set: GCGGUGC
